Organism: Rattus norvegicus
Source: Rat Genome Database disease ontology annotations
Evidence codes: IDA direct assay; IEP expression pattern; ISO sequence orthology

Genes annotated directly (4):
- Mmp9 (matrix metallopeptidase 9): susceptibility, ISO PMID:16159601
- Hmox1 (heme oxygenase 1): IDA PMID:20022212
- Itgb3 (integrin subunit beta 3): ISO PMID:9315527
- Nos1ap (nitric oxide synthase 1 adaptor protein): IEP PMID:20202870

Disease: Pathologic Constriction
The condition of an anatomical structure's being constricted beyond normal dimensions.
Identifier: DOID:9001627
Synonyms: pathological constriction; pathologic constrictions; Stenoses; Stenosis; stricture; strictures
Parent terms: is a Anatomical Pathological Conditions
